Organism: Sus scrofa
Source: Gene Ontology annotations
Aspect: cellular component
Evidence codes: IBA biological aspect of ancestor; IEA electronic annotation; ISS sequence or structural similarity

Genes annotated directly (4):
- BIRC5 (baculoviral IAP repeat containing 5): is active in, IEA | located in, ISS; IEA
- CENPV (centromere protein V): is active in, IEA
- DAXX (death domain associated protein): located in, IEA | part of, IEA
- PPP2R1A (protein phosphatase 2 scaffold subunit Aalpha): located in, IEA; ISS

Genes annotated directly: located in, IEA (55):
AURKB, AURKC, C9orf78, CBX1, CDK11, CENPA, CENPB, CENPE, CENPI, CENPK, CENPL, CENPM, CENPN, CENPO, CENPP, CENPQ, CENPT, CENPU, CENPW, DAPK3, DNMT3A, ERCC6L2, FBXO47, FIRRM, FLYWCH1,
FMR1, INCENP, KAT7, KIF2C, LUZP1, MIS12, NCAPD3, NOAZFP, NSMCE1, PKHD1, PLK1, PPP2CA, PPP2CB, RAD21, RCC2, SGO1, SGO2, SMC1B, SMC3, SMC4, SMC6, SPC25, STAG1, STAG2, STAG3,
SUV39H1, SUV39H2, TOP2A, WAPL, ZW10

Genes annotated directly: is active in, IBA | located in, IEA (7):
CDCA8, CENPF, DSCC1, HJURP, MIS18A, MIS18BP1, OIP5

Further genes annotated to more specific terms (109):
- A0A287AFW9
- A0A287B5T7
- A0A287BKF7
- A0A4X1U928
- A0A8W4FKF4
- A0A8W4FM65
- AHCTF1 (AT-hook containing transcription factor 1)
- ANAPC16 (anaphase promoting complex subunit 16)
- APC (APC regulator of WNT signaling pathway)
- ATRX (ATRX chromatin remodeler)
- AURKA (aurora kinase A)
- BAZ1A (bromodomain adjacent to zinc finger domain 1A)
- BAZ1B (bromodomain adjacent to zinc finger domain 1B)
- BUB1 (BUB1 mitotic checkpoint serine/threonine kinase)
- BUB1B (BUB1 mitotic checkpoint serine/threonine kinase B)
- BUB3 (BUB3 mitotic checkpoint protein)
- CDC20 (cell division cycle 20)
- CDT1 (chromatin licensing and DNA replication factor 1)
- CENPC (centromere protein C)
- CENPH (centromere protein H)
- CENPS (centromere protein S)
- CEP192 (centrosomal protein 192)
- CHMP1A (charged multivesicular body protein 1A)
- CHMP2A (charged multivesicular body protein 2A)
- CHMP2B (charged multivesicular body protein 2B)
- CHMP4A (charged multivesicular body protein 4A)
- CHMP5 (charged multivesicular body protein 5)
- CHMP6 (charged multivesicular body protein 6)
- CHRAC1 (chromatin accessibility complex subunit 1)
- CKAP5 (cytoskeleton associated protein 5)
- CLASP1 (cytoplasmic linker associated protein 1)
- DCTN1 (dynactin subunit 1)
- DNMT1 (DNA methyltransferase 1)
- DSN1 (DSN1 component of MIS12 kinetochore complex)
- DYNC1I1 (dynein cytoplasmic 1 intermediate chain 1)
- DYNC1LI1 (dynein cytoplasmic 1 light intermediate chain 1)
- DYNC1LI2 (dynein cytoplasmic 1 light intermediate chain 2)
- F2Z5K9
- FBXO28 (F-box protein 28)
- G2E3 (G2/M-phase specific E3 ubiquitin protein ligase)
- GTF2B (general transcription factor IIB)
- H2BC11 (H2B clustered histone 11)
- H3-3A (H3.3 histone A)
- HELLS (helicase, lymphoid specific)
- HSF1 (heat shock transcription factor 1)
- IKZF1 (IKAROS family zinc finger 1)
- KAT2B (lysine acetyltransferase 2B)
- KAT5 (lysine acetyltransferase 5)
- KDM4A (lysine demethylase 4A)
- KDM4B (lysine demethylase 4B)
- KIF18A (kinesin family member 18A)
- KMT5C (lysine methyltransferase 5C)
- KNSTRN (kinetochore localized astrin (SPAG5) binding protein)
- LOC102165761 (heterogeneous nuclear ribonucleoprotein U)
- LRWD1 (leucine rich repeats and WD repeat domain containing 1)
- MAD1L1 (mitotic arrest deficient 1 like 1)
- MAD2L1 (mitotic arrest deficient 2 like 1)
- MEAF6 (MYST/Esa1 associated factor 6)
- MEIKIN (meiotic kinetochore factor)
- MTBP (MDM2 binding protein)
- NCAPD2 (non-SMC condensin I complex subunit D2)
- NDC80 (NDC80 kinetochore complex component)
- NEK2 (NIMA related kinase 2)
- NSL1 (NSL1 component of MIS12 kinetochore complex)
- NUF2 (NUF2 component of NDC80 kinetochore complex)
- NUP107 (nucleoporin 107)
- NUP133 (nucleoporin 133)
- NUP37 (nucleoporin 37)
- NUP98 (nucleoporin 98 and 96 precursor)
- ORC2 (origin recognition complex subunit 2)
- PAFAH1B1 (platelet activating factor acetylhydrolase 1b regulatory subunit 1)
- PHF2 (PHD finger protein 2)
- PLK3 (polo like kinase 3)
- PLK5 (polo like kinase 5 (inactive))
- PMF1 (polyamine modulated factor 1)
- PPP1R12A (protein phosphatase 1 regulatory subunit 12A)
- PRODH2 (proline dehydrogenase 2)
- PRP4K (pre-mRNA processing factor kinase PRP4K)
- PSEN1 (presenilin 1)
- PSEN2 (presenilin 2)
- RANGAP1 (Ran GTPase activating protein 1)
- RASSF2 (Ras association domain family member 2)
- REC8 (REC8 meiotic recombination protein)
- SIN3A (SIN3 transcription regulator family member A)
- SIRT6 (sirtuin 6)
- SKA1 (spindle and kinetochore associated complex subunit 1)
- SKA2 (spindle and kinetochore associated complex subunit 2)
- SKA3 (spindle and kinetochore associated complex subunit 3)
- SMARCA5 (SWI/SNF related, matrix associated, actin dependent regulator of chromatin, subfamily a, member 5)
- SMC1A (structural maintenance of chromosomes 1A)
- SNAI1 (snail family transcriptional repressor 1)
- SPAG5 (sperm associated antigen 5)
- SPC24 (SPC24 component of NDC80 kinetochore complex)
- SPDL1 (spindle apparatus coiled-coil protein 1)
- SS18L1 (SS18L1 subunit of BAF chromatin remodeling complex)
- SUGT1 (SGT1 homolog, MIS12 kinetochore complex assembly cochaperone)
- SYCP2 (synaptonemal complex protein 2)
- SYCP2L (synaptonemal complex protein 2 like)
- TEX14 (testis expressed 14, intercellular bridge forming factor)
- TP53BP1 (tumor protein p53 binding protein 1)
- TRAPPC12 (trafficking protein particle complex subunit 12)
- UHRF2 (ubiquitin like with PHD and ring finger domains 2)
- XPO1 (exportin 1)
- ZNF207 (zinc finger protein 207)
- ZNF276 (zinc finger protein 276)
- ZNF512 (zinc finger protein 512)
- ZNF618 (zinc finger protein 618)
- ZWILCH (zwilch kinetochore protein)
- ZWINT (ZW10 interacting kinetochore protein)

GO term: chromosome, centromeric region
The region of a chromosome that includes the centromeric DNA and associated proteins. In monocentric chromosomes, this region corresponds to a single area of the chromosome, whereas in holocentric chromosomes, it is evenly distributed along the chromosome.
Identifier: GO:0000775
Synonyms: centromere complex; chromosome, centric region
Parent terms: is a chromosomal region
Child terms with annotated genes: condensed chromosome, centromeric region (123); pericentric heterochromatin (24); chromosome, centromeric core domain (2)
